Cell type: Mast cell, Gall bladder
Species: Homo sapiens
Database: CellMarker 2.0
Cell Ontology: CL:0000097
Papers: Patient-derived organoids for personalized gallbladder cancer modelling and drug screening. Clinical and translational medicine 2022 (PMID 35075805)
Tissue: Gall bladder
Condition: normal

Marker genes (2):
- KIT (KIT proto-oncogene, receptor tyrosine kinase): experiment (PMID 35075805)
- TPSAB1 (tryptase alpha/beta 1): experiment (PMID 35075805)
